Organism: Homo sapiens
Source: Enrichr library GeDiPNet 2023
Set type: genes associated with a disease
Resource: http://gedipnet.bicnirrh.res.in/

Genes (255):
ABCA6, ACADVL, ACTL9, ADA, AHR, AKR1B10, AKR1C2, ALDH2, ANKRD11, ASRGL1, ATP6V1G2-DDX39B, BCL11B, BCL2, BDKRB2, BLTP1, BMP6, BRAF, C2, CALCRL, CARD11, CASP8, CBR1, CCDC80, CCDST, CCL11,
CCL17, CCL19, CCL22, CCL24, CCL27, CCL5, CCN2, CCR1, CCR2, CCR3, CCR5, CD36, CD3D, CD44, CD86, CDK13, CHROMR, CHST8, CIDEC, CISH, CLDN1, CLEC16A, CNTN3, CREM, CRHR1,
CTSC, CTSS, CXCL10, CXCL12, CXCL14, CXCL2, CXCR3, CYP1A1, CYP1B1, DDIT3, DDX39B, DEFB1, DOCK8, DSG1, DSG1-AS1, DSP, DUSP1, EFHC1, EGF, EGFR, EMB, EMSY, ETS2, F13A1, FABP4,
FAM177A1, FCGR3B, FGL2, FLG, FOXP3, FTH1, FYB1, G6PD, GCLC, GLB1, GRK2, GSR, GSS, GSTP1, HDAC4, HLA-B, HLA-DMA, HLA-DPA1, HLA-DPB1, HLA-DQA1, HLA-DRB1, HMOX1, HSD11B1, HSP90AA1, HSPA9,
HSPB1, IER3, IFI30, IFIH1, IFNG, IFNL3, IGFBP2, IGFBP6, IGSF6, IKZF3, IL10, IL13, IL18, IL18R1, IL1A, IL1B, IL1R1, IL2, IL2RA, IL31, IL32, IL33, IL4, IL5, IL6,
IL6R, ING1, IPCEF1, ITGAM, ITGB2, ITPR3, KCNJ11, KIF2C, KIF3A, KMO, KNG1, KRT10, KRT2, KRT4, LCN2, LINC00299, LINC00824, LPIN2, MAPK8, MEOX1, MFN2, MGMT, MIR4435-2HG, MLANA, MMP10,
MMP8, MRC1, MXD1, MYT1L, NAMPT, NAT1, NAT2, NEK9, NFE2L2, NINJ1, NOD2, NQO1, NQO2, NRG1, NUMA1, OR2B3, OSM, OVOL1, PARP1, PGM3, PHLDA1, PI3, PIM1, PIR, PLA2G4A,
PLAT, PPARA, PPP2R3C, PRDX4, PRDX6, PRKAG2, PRKRA, PRR5L, PSMB9, PSMD12, PTPRN2, PUDPP2, PUS10, QPCT, RAB32, RAD50, RASIP1, RGS1, RNF111, RTEL1, RTEL1-TNFRSF6B, S100A8, SAA1, SAT1, SELE,
SERPINB3, SERPINB4, SHARPIN, SLC11A1, SLC2A3, SLC39A4, SLC7A11, SLC7A5, SNHG32, SOCS1, SOCS2, SOD1, SOD3, SPP1, ST6GAL1, STAC, STAT3, STAT6, STOML2, TCHH, TGFB1, TH2LCRR, TLR4, TLR7, TLR8,
TMEM232, TMSB10, TNF, TNFAIP6, TNFRSF6B, TNFSF9, TNXB, TPSAB1, TRIM10, TRIM31, TRIM40, TSBP1, TSBP1-AS1, TSLP, TXN, TXNRD1, UGT1A1, UGT1A6, UPP1, VCAM1, VEGFA, VNN1, VNN2, XIRP2, XIRP2-AS1,
ZC3H12D, ZFP36, ZGLP1, ZNF341, ZNF365

Set: Dermatitis
